Organism: Homo sapiens
Source: Gene Ontology annotations
Aspect: molecular function
Evidence codes: ISS sequence or structural similarity

Genes annotated directly (2):
- VLDLR: enables, ISS (part of reelin-mediated signaling pathway; part of positive regulation of dendrite development; has input RELN)
- LRP8: enables, ISS (part of layer formation in cerebral cortex; part of reelin-mediated signaling pathway; has input FYN; directly positively regulates protein tyrosine kinase activity); ISS (part of reelin-mediated signaling pathway; part of positive regulation of dendrite development; has input RELN)

GO term: reelin receptor activity
Combining with the secreted glycoprotein reelin, and transmitting the signal from one side of the membrane to the other to initiate a change in cell activity.
Identifier: GO:0038025
Synonyms: reeler receptor activity
Parent terms: is a transmembrane signaling receptor activity
